Organism: Homo sapiens
Source: miEAA, NPInter mature

microRNAs (24):
- hsa-miR-1279
- hsa-miR-1321
- hsa-miR-142-3p
- hsa-miR-149-3p
- hsa-miR-17-3p
- hsa-miR-186-3p
- hsa-miR-194-5p
- hsa-miR-2117
- hsa-miR-216a-3p
- hsa-miR-3182
- hsa-miR-320b
- hsa-miR-320c
- hsa-miR-320d
- hsa-miR-33a-3p
- hsa-miR-33b-3p
- hsa-miR-4270
- hsa-miR-4311
- hsa-miR-4328
- hsa-miR-4429
- hsa-miR-455-3p
- hsa-miR-544a
- hsa-miR-613
- hsa-miR-708-3p
- hsa-miR-877-3p

microRNA set: GPD2
